Organism: Drosophila melanogaster
Source: FlyBase gene groups

Members (29):
AMPKalpha, bt, CaMKI, CaMKII, CASK, CG10177, CG17528, CG4629, CG9222, Drak, grp, KP78a, KP78b, Lk6, Lkb1, lok, MAPk-Ak2, Nuak, par-1, Pask, PhKgamma, PKD, sff, Sik2, Sik3,
Snrk, sqa, Strn-Mlck, Tssk

Gene group: Calcium/calmodulin-dependent protein kinases (CAMK)
Identifier: FBgg0000240
Parent terms: subgroup of Protein kinases (PK)
